GO term: [2Fe-2S] cluster assembly
Species: Danio rerio
Database: Gene Ontology annotations
Description: The incorporation of two iron atoms and two sulfur atoms into an iron-sulfur cluster.
Identifier: GO:0044571
Synonyms: 2Fe-2S cluster assembly
Parent terms: is a iron-sulfur cluster assembly
Aspect: biological process
Evidence codes: IBA biological aspect of ancestor; IEA electronic annotation; ISS sequence or structural similarity

Genes annotated directly (2):
- hscb (HscB mitochondrial iron-sulfur cluster cochaperone): involved in, IEA; IBA
- fdx2 (ferredoxin 2): involved in, ISS
